# germ cell hypersensitive ionizing radiation

Organism: Caenorhabditis elegans
Source: WormBase phenotype annotations

Germ cells exhibit increased sensitivity to the effects of ion producing radiation compared to control animals.

Genes whose perturbation gives this phenotype (23):
- abl-1 (F-actin binding domain-containing protein;Tyrosine-protein kinase;Tyrosine-protein kinase abl-1): (RNAi) WBPaper00024301; (RNAi) WBPaper00029085
- akt-1 (Serine/threonine-protein kinase akt-1): (allele) WBPaper00029085; (RNAi) WBPaper00029085; (RNAi) WBPaper00041495
- akt-2 (Serine/threonine-protein kinase akt-2): (allele) WBPaper00029085; (allele) WB:WBVar00249839
- C07H6.10 (ncRNA): (RNAi) WBPaper00041257
- C32D5.11 (RING-type domain-containing protein): (RNAi) WBPaper00029085
- car-1 (Protein LSM14 homolog car-1): (RNAi) WBPaper00041257
- ced-9 (Apoptosis regulator ced-9): (RNAi) WBPaper00035894
- cep-1 (Transcription factor cep-1): (allele) WBPaper00025087
- cey-3 (CSD domain-containing protein): (RNAi) WBPaper00041257
- cgh-1 (ATP-dependent RNA helicase cgh-1): (RNAi) WBPaper00041257
- daf-16 (Forkhead box protein O): (allele) WBPaper00029085; (RNAi) WBPaper00029085; (RNAi) WBPaper00041495
- eel-1 (HECT-type E3 ubiquitin transferase): (RNAi) WBPaper00029085
- gex-5 (RING-type domain-containing protein): (RNAi) WBPaper00029085
- hrdl-1 (E3 ubiquitin-protein ligase hrd-like protein 1): (RNAi) WBPaper00029085
- nhl-1 (RING finger protein nhl-1;RING-type domain-containing protein): (RNAi) WBPaper00029085
- R13H8.3 (ncRNA): (allele) WBPaper00029085
- R13H8.4 (ncRNA): (allele) WBPaper00029085
- R13H8.5 (ncRNA): (allele) WBPaper00029085
- R13H8.6: (allele) WBPaper00029085
- rad-51 (DNA repair protein RAD51 homolog): (RNAi) WBPaper00037879
- rcq-5 (ATP-dependent DNA helicase): (RNAi) WBPaper00006268
- rpm-1 (E3 ubiquitin-protein ligase rpm-1): (RNAi) WBPaper00029085
- tank-1 (Poly): (RNAi) WBPaper00006357

Identifier: WBPhenotype:0000731
Parent terms: is a germ cell ionizing radiation response variant
